Organism: Mus musculus
Source: MSigDB 2026.2.Mm, GO biological process

Members (57):
- Akap1 (A kinase anchor protein 1)
- Angpt1 (angiopoietin 1)
- Apod (apolipoprotein D)
- App (amyloid beta precursor protein)
- Cabp1 (calcium binding protein 1)
- Cd36 (CD36 molecule)
- Cdkn2a (cyclin dependent kinase inhibitor 2A)
- Chp1 (calcineurin-like EF hand protein 1)
- Cldn18 (claudin 18)
- Cops9 (COP9 signalosome subunit 9)
- Ctnna1 (catenin alpha 1)
- Dclk1 (doublecortin-like kinase 1)
- Dclk2 (doublecortin-like kinase 2)
- Dclk3 (doublecortin-like kinase 3)
- Ei24 (etoposide induced 2.4 mRNA)
- Fbxo4 (F-box protein 4)
- Fermt1 (fermitin family member 1)
- Flcn (folliculin)
- Fnip1 (folliculin interacting protein 1)
- Gbp4 (guanylate binding protein 4)
- Gsk3b (glycogen synthase kinase 3 beta)
- Hnf4a (hepatic nuclear factor 4, alpha)
- Igtp (interferon gamma induced GTPase)
- Ilrun (inflammation and lipid regulator with UBA-like and NBR1-like domains)
- Irgm1 (immunity-related GTPase family M member 1)
- Irgm2 (immunity-related GTPase family M member 2)
- Lats1 (large tumor suppressor)
- Lats2 (large tumor suppressor 2)
- Lzts2 (leucine zipper, putative tumor suppressor 2)
- Maged1 (MAGE family member D1)
- Mark3 (MAP/microtubule affinity regulating kinase 3)
- Mcoln1 (mucolipin 1)
- Mdfic (MyoD family inhibitor domain containing)
- Mfhas1 (malignant fibrous histiocytoma amplified sequence 1)
- Mtor (mechanistic target of rapamycin kinase)
- Nf1 (neurofibromin 1)
- Nfkbia (nuclear factor of kappa light polypeptide gene enhancer in B cells inhibitor, alpha)
- Otud7b (OTU domain containing 7B)
- Pkia (protein kinase inhibitor, alpha)
- Pkig (protein kinase inhibitor, gamma)
- Polr1a (polymerase (RNA) I polypeptide A)
- Ppp3cb (protein phosphatase 3, catalytic subunit, beta isoform)
- Prkaa1 (protein kinase, AMP-activated, alpha 1 catalytic subunit)
- Rab23 (RAB23, member RAS oncogene family)
- Rragc (Ras-related GTP binding C)
- Sin3a (SIN3 transcription regulator family member A)
- Sirt1 (sirtuin 1)
- Sirt6 (sirtuin 6)
- Sumo1 (small ubiquitin-like modifier 1)
- Tgs1 (trimethylguanosine synthase 1)
- Tmem98 (transmembrane protein 98)
- Trim29 (tripartite motif-containing 29)
- Trim40 (tripartite motif-containing 40)
- Ufm1 (ubiquitin-fold modifier 1)
- Ywhab (tyrosine 3-monooxygenase/tryptophan 5-monooxygenase activation protein, beta polypeptide)
- Ywhae (tyrosine 3-monooxygenase/tryptophan 5-monooxygenase activation protein, epsilon polypeptide)
- Ywhaz (tyrosine 3-monooxygenase/tryptophan 5-monooxygenase activation protein, zeta polypeptide)

Gene list: GOBP_NEGATIVE_REGULATION_OF_PROTEIN_LOCALIZATION_TO_NUCLEUS
negative regulation of protein localization to nucleus
Exact source: GO:1900181
